embryonic organ morphogenesis
Gallus gallus, Gene Ontology annotations

Morphogenesis, during the embryonic phase, of a tissue or tissues that work together to perform a specific function or functions. Morphogenesis is the process in which anatomical structures are generated and organized. Organs are commonly observed as visibly distinct structures, but may also exist as loosely associated clusters of cells that work together to perform a specific function or functions.

Identifier: GO:0048562
Parent terms: is a animal organ morphogenesis; is a embryonic morphogenesis; part of embryonic organ development
Child terms with annotated genes: embryonic heart tube morphogenesis (22); ear morphogenesis (34); embryonic eye morphogenesis (17); embryonic digestive tract morphogenesis (5); notochord morphogenesis (3); embryonic skeletal system morphogenesis (31); otic vesicle morphogenesis (2)
Aspect: biological process
Evidence codes: IEA electronic annotation; IEP expression pattern; TAS traceable author statement

Genes annotated directly (6):
- NIPBLZ (NIPBL cohesin loading factor Z): involved in, IEA
- PCK1 (phosphoenolpyruvate carboxykinase 1): involved in, IEP PMID:8399801; IEA
- NIPBL (NIPBL cohesin loading factor): involved in, IEA
- NEUROD1 (neuronal differentiation 1): involved in, IEA
- PCK2 (phosphoenolpyruvate carboxykinase 2, mitochondrial): involved in, IEP PMID:8399801; IEA
- PITX2 (paired like homeodomain 2): involved in, TAS PMID:10500184

Further genes annotated to more specific terms (100):
A0A8V0XN14, ALDH1A2, ALX1, ASB2, ATVR1, BMP4, CCDC103, CCDC39, CCDC40, CER1, CHD7, CLRN2, CRB2, CTNNB1, DLL1, DNAAF1, DSCAML1, DVL1, EFEMP1, EPHB2, FBN1, FBN2, FGFR2, GATA4, GNOT2,
GSC, HES1, HIPK2, HOXA1, HOXA11, HOXA3, HOXA4, HOXA9, HOXB3, HOXB4, HOXB9, HOXC11, HOXC9, HOXD11, HOXD3, HOXD4, HOXD9, ID2, IGF1, IHH, IRX5, KCNQ1, KDM2B, LHX1, LOC121107687,
LRIG1, LRIG2, LRIG3, MFAP2, MFAP5, MTHFD1L, MYO3B, MYO6, NBL1, NECTIN1, NECTIN3, NOG, NOTCH1, NOTCH2, NOTO, NPHP3, OSR1, OTOP1, PDGFRA, PDZD7, PHACTR4, POU3F4, PROX1, RBPMS2, RYR2,
SHH, SIX3, SMO, SOBP, SOX11, SOX21, SPARC, STRA6, TBX2, TBX20, TBX3, TCAP, TCF21, TH, TMIE, TTC39C, TWIST1, VANGL2, WDR60, WHRN, WNT11, WNT2B, WNT3A, ZIC1, ZIC3
